# NAC010 binding targets (part 3 of 3)

Organism: Arabidopsis thaliana
Source: Plant Cistrome DAP-seq (O'Malley et al. 2016)
Assay: DAP-seq on PCR-amplified, unmethylated leaf genomic DNA
Peaks: 24361
Target rule: peak summit from 1,000 bp upstream to 200 bp downstream of the gene start

Genes with a peak near their start, continued:
emb1417, LAC12, AT1G70350, AT4G17520, AT4G28450, AT2G19660, AT1G74410, AT3G02290, AT2G41330, XK-2, AT2G29360, AT5G59860, PIRL5, AT5G61200, CLPB4, AT2G15670, CYCD3;1, AT3G05725, AT5G07340, AT2G41090, AT2G16450, AT4G20790, ARI9, AT1G05740, KCS17,
AT5G65030, AT5G03450, AT3G58250, AT1G32910, AT3G45540, AT3G29300, HAP13, AT5G11880, AT3G58410, AT2G04865, PIF4, NAD-ME2, AT1G56530, AT3G48390, AT2G45020, DRP5A, AT1G70250, AT1G20120, PUM9, AT5G61510, AT5G64430, AT2G27060, XIK, MTPB1, FUT5,
AT2G34185, LHCB3, AT4G09630, XIG, AT3G26880, PIS1, Toc90, DPE2, AT1G60700, AT5G60400, MIR156h, AT5G62340, GGH2, AT1G76630, AT4G11580, PIPK11, AT4G03600, AT4G10010, ATG13, MAKR4, AT4G32140, AT1G78150, AT5G24000, AT5G11460, AT2G46567,
WRKY25, AT2G22530, AT2G48121, CRK13, AT4G12220, AT3G58340, VATG3, AT1G76770, SCL5, AT1G15350, AT3G60340, IBR10, IRX15, AT3G49440, AT3G05950, ASD2, GA3, RR10, DIC2, AT5G61970, AT1G19970, AT3G48344, ASE3, AT3G12470, AT1G12020,
ACBP2, UNE9, AT1G67520, ABCG37, AT3G02650, PUM5, AT5G05100, HB-1, AT2G15730, AT1G54445, AT1G78790, SBTI1.1, AT3G08610, AT2G21780, AT5G65920, CNGC19, AT1G21580, AT3G19910, GCL2, AT2G26865, AT3G44590, AT3G18840, AT5G07790, VSR3, AT1G07740,
AT5G47540, NIT3, WRKY43, AT5G59960, AT4G26350, PYD4, AT1G69550, AT4G18335, AT5G67200, AT1G09410, AT4G00520, AT3G24210, WRKY67, AT5G66650, EMB1793, AT1G10880, AT1G34110, ATL63, GMI1, AT3G12150, ATOBGM, AT5G14500, AT2G15300, ACYB-2, AT4G04614,
AT1G06135, HOS3-1, AGL87, SARD1, AT3G08670, SVL4, AT3G58760, AT5G43930, RABB1a, AT3G24030, AT1G05700, AT5G25102, TEJ, DEG3, AT1G18910, MMZ1, AT4G20220, AT3G66652, AT5G59613, AT1G61350, TIL2, GATA23, BAS, MSRB8, AGL67,
CHX12, AT5G18360, SUMO2, CLE18, AT5G38160, AT1G63340, TPK4, AT3G45680, AT2G05185, AIRP2, CRD1, CRK30, SDH2-1, AT3G10350, AT2G13542, AT2G43700, RSZ21, AT3G46210, AT3G01560, AT4G38690, AT2G34530, AT1G26270, AT1G33840, AT4G27900, SNX2b,
COBL10, BEH1, FHY1, AT1G06630, AT5G56960, AT3G16210, KPHMT1, ENODL14, INP1, AT5G20170, AT1G03050, RABA4D, AT2G11005, AT5G13380, AT1G20800, AT2G22790, AT5G41750, AT1G11684, NF-YA3, SPK1, AT5G45170, AT1G23280, AT5G41250, AT5G38240, AT5G07610,
AT5G39240, AT4G13500, NUDX26, UKL5, AT1G21323, AT1G31710, AT1G76280, AT3G14360, AT4G18950, AT3G45940, RCI2B, EER4, APTX, AT2G16300, U12, AT5G27945, NAC019, AT5G25050, AT1G51055, SARA1A, AT2G21220, CDEF1, AT4G16180, SCL21, AT5G01445,
AT2G21187, AT1G33770, PXY, AT4G08740, BFN1, AT3G58890, AT2G43450, AT5G27967, AT3G46920, G4, EDA12, AT3G15480, AT4G39756, AT3G09160, AT5G52605, AT5G26749, AT2G40720, RGP5, AT2G34300, AT3G56270, AT3G12950, PFD6, AT3G04820, MTM1, AT3G06335,
CEL5, AT4G36610, AT4G10430, AT4G18100, XCP2, AT1G10320, AT1G05670, ACLA-1, AT4G14225, IGMT1, AT3G10590, AT3G17770, AT3G01202, AT1G19690, AT5G11750, AT2G15128, AT3G58020, AT2G41178, AT5G20225, AT2G19280, AT5G12280, NMD3, AT2G28720, AT1G63855, AT1G50930,
TKL, AT1G20823, AT4G10930, AT4G37220, AT4G21903, TBL28, AT2G21550, AT5G13200, AT1G61390, AT2G44320, SVR7, AT1G71300, SWA1, BHLH101, AT3G19790, AT1G71780, AT1G07120, AT4G16140, AT5G17820, AT5G37170, NAC089, UBP22, AT1G25375, AT5G24880, AT5G65305,
AT1G30630, PLL5, AT1G60900, VPS28-2, AT2G23100, AT5G47510, AT5G48800, AT1G10190, AT2G25052, AT5G15260, HAOX1, AtIPCS3, AT4G34880, AT1G72690, AT1G73040, AT4G35880, AT2G16360, GSO2, AT4G01925, AT1G63190, AT5G37760, AT3G11415, PTL, AT3G23930, AT5G06130,
TIR1, AT1G63790, AT2G04440, AT3G21660, WRKY42, IQD25, HY5, AT1G11240, AT4G29530, AT1G66660, AT3G57940, AT2G15740, LRE, LTP5, AT5G63460, AT2G39782, AT5G50361, AT1G50400, EMB1923, AT2G35090, AT1G52315, SLAH1, RPS5, CYP710A3, AT2G37890,
AT1G60340, E13L3, AT2G44930, GDAP1, LAC13, AT5G58300, AT4G19470, AT3G52320, AT3G07273, AT1G47578, BRXL1, AT5G24840, CRTISO, SSE1, ABCI20, AT2G03240, AT1G56670, AT3G24542, XTH24, AT5G42420, NAC052, AT1G76670, AT1G10340, AT2G11778, AT2G34330,
ARPC4, AT1G79190, AT4G18080, AT2G34100, AT3G58610, AT1G69070, UCH1, AT1G06100, AT4G20430, AT1G22910, KNAT5, AT4G01260, AT5G66270, LBD7, AT1G16025, AT3G06000, AT3G57310, AT5G24010, AT3G26730, AT2G29870, emb2394, AT4G30910, AT1G24200, AT5G19485, AAE15,
AT5G60610, RS40, AT3G42148, CKL6, AT3G51270, RRP41, CBL8, AT5G48460, LUL3, cpHsc70-1, AT2G18330, MDAR1, AT1G11362, EDA4, AT3G19370, CYP71A23, AT5G55750, FLA6, AT4G28010, AT3G04250, SCRL1, AT2G25050, KEG, AT4G09940, HMG,
CYP71B34, AT2G35738, AT3G03240, AT5G48675, TRM21, AT1G80450, AT5G50880, AT3G55930, AT1G77930, AT1G61260, MEE26, LpxD1, CBF1, AT3G22510, AT4G02140, AT5G23710, VAMP728, FUT11, AT4G20100, AT5G08390, AL1, AT5G19100, AT3G43170, HEMB1, SERAT2;1,
AT1G65200, TTN7, AT3G26010, FATB, AT5G10690, AT2G04410, PAPS3, AT5G49170, AT4G33540, AT3G45050, CRY2, AT3G03930, AT2G04045, CCR4, RABA5d, MST1, AT2G13272, AT5G52010, AT1G12870, AT3G30160, AGL97, AT5G16286, AT2G07795, AT1G65342, AT2G01010,
AT4G02850, EFE, AT5G63135, MIR405d, AT5G64640, AT5G26730, AT5G10695, AT3G29310, AT4G05260, AT1G07840, ckl12, AT5G44380, AT2G39270, AT3G46890, AT3G24820, AT4G00525, SCRL27, DPD1, AT5G07600, AT5G62210, CNGC1, TGG2, AT3G01324, APX5, AT5G08565,
NEK1, CYP94B3, AT5G46710, AT5G07842, HSFB4, AT3G42628, AT2G37840, BGLU16, AT2G01800, AT3G46950, AT4G24610, LPLAT2, AT5G54062, AT3G48940, HB-12, CBL1, AT5G62080, AT1G53550, AT5G60060, AT2G43860, AT3G59840, PELPK1, VPS54, AT5G66053, AT4G22265,
AGT, GPP1, AGL83, GSTL3, AT5G65495, AT1G61270, AT5G57860, AT5G56410, AT4G26225, MYB36, AT2G15130, AT5G21900, TUB1, HTA2, AT1G31490, AT5G32470, AT3G19310, AT5G53490, AT2G12475, NRAMP6, IAA20, AT1G19740, CPK1, AT3G57958, AT3G11770,
AT3G24240, DYT1, AT3G13898, AT5G39390, AT2G16405, APD2, AT5G57840, AT5G50910, AT2G03460, AT4G00893, AT1G06148, AT1G51890, AT5G40645, AT4G09647, AT5G07135, AT1G75070, AT2G03580, AT1G59850, AT4G16920, TGA9, AT3G55710, AT3G05830, AT5G56368, PIMT1, AT2G33090,
AT3G57960, AT5G51400, AT1G61065, AT3G02400, AT2G13500, AT4G18320, AT2G16870, LHCB4.3, AT2G45670, RUG3, AT1G01400, AT5G09770, UBP1B, AT1G50100, AT1G13380, AT2G35480, AT5G11325, ABCC14, TSC10B, SDG35, PYL3, AT5G06930, ECT10, EDA5, AT5G18500,
AT5G16360, RBP45B, AT3G26990, AT5G38490, AT1G55070, NAC077, AT2G43340, AT3G15350, AT1G32880, AT3G50990, AT5G56890, AT1G58070, AT3G51360, AT5G14602, AT1G63530, AT4G33660, NAC058, IMP4, WIP2, ARA1, STP6, AT5G65274, AT2G06420, IPP1, AT1G26500,
AT3G63230, WRKY9, AT5G53700, AT1G56620, AT2G39750, CAX4, XTH18, AT5G46970, AT2G48080, AT1G15590, AT3G23460, AGL30, KNATM, AT4G12170, AT5G44360, AT5G58412, ILR2, AT3G15585, SLK2, FZR2, AT2G15325, AT4G25290, AT2G05580, AT4G15050, MYB0,
BTI2, AT1G04030, chr31, AT5G27310, AT2G44140, AT4G17180, AT4G39345, AT1G28930, AT4G22305, AT5G36190, iqd2, AT2G41160, OHP, AT1G53801, CIPK12, AT1G06550, TRM19, AT5G56530, VIIIA, AIP3, PUM21, AT3G57370, AT3G19330, ABCC4, AT3G11964,
AT1G65830, AT3G05858, AT2G39920, AT3G53600, AT1G19990, AT5G54860, AT4G28020, AT1G31270, TRX z, SYP131, AT1G04540, AT4G00890, AT3G07055, AT5G63170, AT5G65980, AT1G51840, AT1G74680, IQD23, KING1, AT3G27110, AT5G46060, AT3G27865, AT5G38130, AT3G09340, AT1G34844,
AT4G26790, SAC3C, TPP2, AT5G54300, CYP71B38, AT1G18160, AT4G10820, AARE, AT2G39530, REM22, AT4G34035, ROPGEF8, AT1G26690, HVA22G, AT2G46170, TCH4, AT1G65560, AT1G62981, GSTU14, PUM16, ETR1, AT3G27090, PKT4, AT5G57610, AT5G39450,
AT5G20660, AT4G30380, MBR1, AT5G39770, SQS2, AT5G47306, WRKY49, AT1G03990, AT1G22010, KT1, AT3G05160, AT4G24430, AT4G02620, AT4G12590, DELTA-OAT, p24beta2, AT5G12050, PMI15, RFC3, AT2G28590, AT4G12405, AT4G15770, SK10, AT2G36300, CPK14,
BLH11, AT5G42325, AT3G56160, AT2G38250, MTPA1, AT4G20860, AT3G57570, MRN1, AT1G72500, AT5G46490, UBP6, IDH-IV, HPY2, PPC3, ACT11, AT5G45990, AT4G03540, AT3G44783, LCR2, TRM14, AT5G17580, URH2, AT2G20463, AT4G19006, AT1G77340,
MIR394a, AT3G04855, AT1G57720, AT4G24070, AT5G37310, AT5G60250, AT5G55830, AT4G31620, AT1G31220, AT1G70630, AT1G27470, AT3G23510, AT4G37409, AT5G15520, AT1G24147, AT4G22320, RFC1, NRPB10, PAP6, AT4G28100, AT3G20240, CYP86C4, AT2G40860, AT5G44990, OBE2,
CHX24, AT5G14990, AT1G61450, RL2, AT4G36420, PERK7, AT5G50890, AT4G16235, AT4G08370, AT1G13040, AT5G26330, ROPGAP3, AT5G03490, AT4G24750, AT1G01471, HMGB3, AT5G06520, AT5G53650, AT1G33820, EMB2423, CPUORF7, FRO8, DAC, AT4G13150, TOC75-III,
GLX2-5, AT5G47290, AT4G00700, AT4G28480, AT2G04920, AT5G17830, AT5G20885, PERK11, AT1G06650, AT1G32860, AT3G18215, AT1G25480, AT4G24600, LCB1, AT5G11820, UGD2, AT1G27000, AT1G02575, SAL2, AT2G33320, AT3G54130, AT3G50300, AT3G52700, AT3G54550, GRF6,
PUB54, AT3G45670, HUB2, AT1G68200, LIN2, CRK5, AT4G37080, CDKC;1, AT5G23910, AT3G49730, AT3G29830, AT1G22030, AT1G63060, AT5G64780, AT2G04900, AT2G30000, AT5G47380, AT1G16270, AT1G48190, AT1G52343, AT2G35080, SEN2, AT1G28690, AT3G24490, AT1G27220,
ROC4, ESP1, AT3G48120, AT1G69290, CLE16, AT3G22570, AT1G60460, AT5G53090, AT1G57770, AT2G04039, AT5G03890, AT1G78520, AT1G72960, AT1G61480, VAB3, AT5G43401, BCA5, AT2G22820, OFP3, AT1G76705, AT1G71490, AT3G20850, AT5G06970, AT5G07310, AT3G13432,
AT3G42150, HDG12, PUT1, UGT76C2, AT5G37210, TOPP6, AT1G79150, AT1G20760, AT4G05250, AT4G11680, AT4G27120, GASA2, AT3G53320, AT3G46750, AT3G15420, MEE29, U6-29, AT3G22550, AT1G14270, AT1G78190, AT5G23989, AT5G59530, AT1G32250, PAP29, CRF8,
AT5G38550, OSB4, AT4G17270, AT5G22470, AT3G53440, GFAT, AT2G33205, EXO70D1, AT2G44400, AT5G07030, AT5G39380, KNAT2, ST4C, CIP4, ABCB17, AT3G13760, EXPA10, AT1G14160, AT2G22900, AT2G36632, BRH1, GH9B16, AT1G43600, AT3G59110, AT1G27520,
A7, PTAC4, AT3G44150, AT4G27890, AT1G67410, AT1G50980, AT3G21338, SK15, ABCF3, TAFII21, AT4G35220, BON1, AT1G09010, AT3G52260, MSP2, AT2G37555, AT5G08400, IGMT4, AT1G77770, AT1G44830, AT5G22788, MIR157d, AT2G17723, VAMP721, AT2G13125,
AT3G19320, AT1G02405, AT3G44620, AT1G29220, AT3G07115, AT3G57220, AT1G35330, emb1473, AT5G55460, AT3G16940, AT1G50570, AT2G22160, AT3G27570, MOS11, AT1G20100, AT3G57380, AT2G01160, AT5G65240, AT2G12290, Tic20-IV, AT4G34320, AT2G30720, AT2G23090, AT5G01790, TPPC,
AGC1.5, AT5G58030, ftsh10, PAP1, TBL4, AT1G71680, AT4G10420, AT1G47570, AT1G04650, AT5G62200, NRAMP3, AT3G61750, GRP19, AT5G57080, AT3G09980, AT4G33666, AT1G33670, AT4G18230, AT4G38552, AT5G07090, AT3G01580, NAGS1, EBS3, VEL1, AT2G02720,
AT2G28050, AT3G58560, UGP3, AT3G53668, HEMA2, MSRB4, AT1G61840, AT5G53620, RAE1, AT1G54920, UGT84A2, AT4G14970, AT3G17920, HB18, CYP705A22, CCC1, AT5G01800, AT1G03290, GSTF4, AT1G33600, FRO4, AT1G17145, AT5G49680, ABCI9, AT5G57720,
AT1G23600, AT3G13857, FTSH1, AT3G03270, AT3G28918, AT4G36790, AT3G58280, AT1G10790, SDH2-2, AT5G64110, RALFL7, hemf2, TIM17-1, HSP93-III, AT3G49925, AT5G19880, YLS2, AT3G22030, ARR7, AT3G55810, TET17, AT1G24010, A/N-InvD, AT5G22850, bHLH121,
AT4G11770, AT4G18220, TTL, LEA, AT1G62680, NIP3;1, AT5G59070, AT5G23160, AT2G36430, AT2G16190, AT2G45620, AT1G72840, AT2G40990, AL3, AT5G63020, AT2G07687, CYP705A12, CB5-C, AT3G56510, TRM4, AT5G43480, TOC132, SIB1, AT1G07702, AT5G43950,
AT3G58880, AT3G49420, AT3G51140, SR, RUS1, AT3G20710, AT2G29320, AT3G57072, UNE14, AT4G03450, CNGC17, AT1G32430, RPS6, AT1G23560, AT3G14855, HD2C, AT1G57690, AT3G18170, TPPD, PRR9, AT3G23245, AT1G05370, AT5G18130, AT5G19221, AT1G74910,
AT4G28790, GolS10, AT1G55450, MIR845a, AT3G02810, AT2G25510, HO4, AT2G28510, AT3G19300, AT3G44220, CCD8, AT1G04990, AT3G21130, AT5G04710, AT3G45851, AT3G21490, AT5G28920, AT4G30830, AT5G19095, emb1220, AT3G07190, SIP1, AT1G31460, AT1G01170, FAAH,
AT2G17660, FLA9, GTE3, AT4G13710, AT2G30850, AT2G24390, AAP3, MIR390b, TRN2, ATKRS-1, RecQl3, AT3G44510, AT5G51670, AT5G18970, AT3G11600, AT4G03635, AT3G57340, NAC083, CUC1, AT3G01160, AT5G47030, NG1, FIP1[V], AT3G23325, AT3G10320,
RRA3, ZIP7, BSK8, AT1G61540, TIL, GNA1, AT5G59770, AT3G17265, AT1G43666, CHX2, AT2G25780, GLE1, BCAT7, AT1G62820, APC1, ATAN11, NDC1, AT3G45510, AT2G24240, AT3G24860, AT5G67150, AT4G31530, RS31a, TBL11, AT1G28680,
AT5G25420, AT2G16018, AT3G19235, SMO2-2, DSS1(V), AT5G11960, AT5G39080, AT2G45520, NAK, AT4G35710, AT2G17695, OPT5, AT1G78890, AT4G15430, WIP3, AT2G34610, KLCR3, AT3G58150, AT3G43930, AT5G24940, ADK, AT2G28605, ABCG35, AT3G59730, ARK2,
AT5G63900, AT5G61180, SPDS3, AT5G65687, AT3G44230, CAD1, TIM10, AT4G24231, AT5G56790, AT5G17380, AT3G03230, MAP1B, LUT1, MIR827, AT1G26970, AT1G33290, AT1G72125, AT1G18980, ELC-Like, NF-YA6, BZIP24, AT1G30020, AT1G58245, AT3G01920, AT4G24910,
AT3G56360, AT2G32380, MYB49, AT1G63300, SYD, AT2G36570, AT1G20130, AT1G68810, CYP705A9, EB1B, AT2G41231, Tic62, VSR7, AT1G14820, AT2G24255, AT3G24710, UTr7, AT1G30350, VAP27-1, VAMP726, AT1G10220, HEN4, AT3G15055, AGP9, AT5G03480,
PDCB4, EXO70H1, AT1G05510, MIR167c, AT3G19620, GSTF14, CYCP1;1, AT4G05220, MIZ1, BCCP2, AT3G03070, MIR399a, AT1G59630, AT4G11700, SCAMP4, AT5G22190, CYP96A11, AT5G57960, SK5, AT5G35740, CNGC15, AT4G13210, AT2G43990, PS1, PnsL1,
AT1G63720, AT4G19580, AT4G11590, AT3G21790, GBF3, AT1G65280, IRT3, AT4G38560, AT1G06330, AT2G47720, AT4G26582, KTF1, AT2G18196, AT5G59230, TMAC2, AT3G17365, AT1G48210, AT2G42670, AT1G20920, AT4G31985, REV3, AT3G49400, AT1G30755, AT5G23180, TPS9,
EIR1, AT1G15860, AT5G02140, UBC30, DES1, OPT9, AGL78, GH9B17, AT1G05562, AT1G78820, AT3G50910, AT2G23020, AT5G66780, AT1G69460, CAX3, AT1G66940, RTL3, UGT73C2, AT2G35605, AT3G12545, AGL50, J8, AT5G55055, AT5G14995, AT3G46760,
AT3G10915, RMA1, AT3G07025, AT4G34950, AT1G43680, AT3G21570, SCO2, AT4G01760, AT1G64620, EMB3006, SAMDC, AT2G44020, AT1G10050, TT4, AT1G80850, AT5G55125, AGL85, UBA1, IAA5, AT1G71695, NAC011, AT2G15640, AT1G29640, AT5G56075, MCC1,
AT1G31670, AT2G05812, AT5G51260, AT3G05220, AT3G59250, AT3G52345, HB4, ACAT2, NDL3, AT5G10730, AT3G16350, AT4G40000, AT1G65490, AT4G25386, AT1G56540, ABF3, AT4G14415, AT1G24267, GH9A1, AT2G20760, AT3G25120, AT1G65160, AT1G33360, AT3G13990, AT3G10986,
AT5G17100, SK13, AT2G27730, AT1G31370, AT1G52430, MIR853, AT5G23170, Nek7, AT1G01305, FC2, ACT2, RPC14, AT1G29740, SAMC1, CCR1, MIR842, EMB1006, NUDT8, AT4G01023, AT5G35640, AT3G26140, AT3G13000, CPK2, AT5G01590, CLE22,
AT5G42223, NFS1, AT5G67455, DOT2, XTH3, GLR3.6, RA-5, SLK3, EXO70C2, XIP1, PEX19-1, AT1G65080, AT1G16770, AT3G01860, AT1G17360, AT1G33490, PLE, AT3G51220, AT2G24513, AT1G29580, ICME-LIKE1, AGO2, AT3G47660, AT5G18920, VAT1,
TAF11b, AT4G01335, AT2G33300, RPL16A, AT5G07810, AT3G27640, AT1G34350, AT5G12300, AT1G04380, AT2G24370, AT2G32050, AT4G23460, BZIP53, TBL45, AT5G09290, AT4G32785, AT2G05330, AT1G67690, emb2184, AT3G20820, CLE42, AT3G01170, BBX10, CDF1, FLP1,
ABS2, MBD11, AT4G27720, AT3G59910, AT3G05060, EDD1, AT3G10540, PPa5, AT5G12043, AMY1, VAG2, AT1G23690, LOL2, AT1G04555, AT5G35760, PUX4, AT3G46901, AT3G11395, CYP71B10, AT5G16200, LOH2, STM, AT1G78840, AT1G01320, AT5G15320,
PREP2, GMD1, AT2G42180, ZF3, ORP2A, RHF2A, AT3G14580, EXL6, AT1G61700, AT4G15970, CSLB01, SAUR15, CYP718, AT1G53820, HSFA6A, XTH10, AT1G22651, AT2G25970, AT1G66130, AT5G46300, AT2G41820, AT3G02690, AT2G46600, AT5G52901, HEMA3,
AT1G76170, AT3G60410, OVA2, NRPB6B, CYP714A1, AT1G22700, AT5G03110, DPE1, AT5G16950, AT1G65570, HO3, AT1G07190, ARPC3, RGTA2, AT5G61360, ULI3, AT5G61340, GLP9, STZ, AT2G25500, SK9, AT4G12280, AT5G64250, AT2G38570, AT3G11405,
AT5G58800, AT3G15680, AT5G37430, AT5G44390, RH8, AT5G50360, AT1G24575, AT5G40880, AT2G05400, AT5G01870, AT2G36970, AT1G27890, AT1G73875, ALDH2B4, AT4G37820, PI, VIP2, SPL2, UGT73D1, AT2G16460, QUA1, AT3G54310, CYP89A2, ABCG27, TPPH,
AT5G01320, AT5G38390, GSTZ1, CYP89A9, AT1G70780, AT3G49650, AT1G23465, AT5G42320, GAPA, AT1G04295, HB33, AT3G14200, AT4G33780, SPL7, AT2G03250, XIF, AT3G26350, AT3G43431, AT4G13445, PUP16, MLO13, STH, AT2G40205, ZIP10, AT2G38030,
AT2G16020, AT3G52870, AT3G45330, AT1G02020, AT5G01030, AT4G22240, Tic20-I, AT2G31335, AT1G14970, AT3G01570, AT1G20530, AT5G52840, CYB-1, AT4G12950, AT2G30180, AT1G20015, AT5G35375, LHT7, AT1G56400, PP2-B12, AT2G04378, AT1G69030, AT5G41765, GLR2.4, AT3G49190,
RRC1, XBAT34, AT4G16355, AT3G56050, AT3G56590, TRXF2, AT3G54760, FDM3, AT2G44730, ATB' BETA, LRX1, GAUT10, NF-YB8, TET16, PIP5K1, SNI1, AT2G05320, AT5G43460, VPS24.2, AT3G19274, AT5G18800, SOX, AT3G06240, CSY5, RABB1C,
AT1G05270, RTFL9, AT1G29210, AT1G49390, CRF6, AT1G61440, AT5G08320, SRF8, AT4G11990, AT1G79080, emb1997, AT5G15050, EXLA1, BGLU46, AT1G71200, AT5G67020, AT2G46490, AT2G47690, AT3G58580, AT5G25100, AT5G24190, HAL3A, PDR2, AT4G33610, AT4G14380,
VEL2, AAP4, CTL2, AT5G40140, AT1G74870, AT4G03220, AT5G63905, AT5G59990, AT1G53370, ERF4, AT5G45360, AT3G02750, PROPEP5, PAP10, AT4G22666, AT1G20210, AT1G50070, ECI1, RNS3, SUMM2, GATB, AT1G73760, AT2G18900, AT1G11200, AT5G20500,
AT5G53770, CYP88A3, AT3G49051, RVE1, WOX10, AT4G09970, AT3G56180, AT5G50180, RPL15, GRP5, WHY1, AT5G03620, AT2G42450, AT1G06020, AT4G02170, AT3G52110, PRMT6, AT5G45113, AT1G44780, AT4G34500, NAC042, PRL1, UNE18, SRF4, AT1G22960,
AT4G18905, AT5G28000, AT5G57510, SP1L5, ASP4, DML1, AT5G37590, AT5G42895, CIPK19, AT5G41740, PPR2, AT5G16990, AT1G64190, SRP2, AT3G44400, NHX6, GAUT7, AT1G10095, AT5G26130, RAV1, AT1G66430, AT3G50835, TUB6, AT5G01910, CYP86A8,
TET6, HCA2, FLA17, AT4G14330, AT4G09965, AT4G02880, AT3G59390, AT3G46800, AT2G21380, NAC015, AT4G00315, AT3G22720, AT1G54070, AT1G03230, AT3G25580, ATRER1C1, AT2G33855, ABCB4, PDH-E1 BETA, NF-YA2, ENODL3, AT2G12880, ABCI12, SK42, AT1G03103,
AT2G35900, AOX1B, DJ1A, SKL1, AT2G22660, APEM9, AT2G36261, AT5G05710, AT4G23950, AT2G30540, AT1G18210, AT5G64505, PYR4, AT3G58320, AT2G32600, AT1G44125, AT1G65484, EDA36, AT3G19430, AT2G24420, AT2G42485, AT3G59052, AT1G20070, AT5G28823, AT4G26375,
EPR1, ZCF37, EXPA6, AT2G33280, AT4G30040, C/VIF1, AT3G06220, AT5G39370, NATA1, AT1G69630, MEE66, AT1G03620, AT1G56520, Hsp70-2, AT4G38710, UBC1, AT5G05910, AT3G01316, AT1G44960, AT3G06330, AT3G03140, AT2G25330, AT4G05310, AT2G45920, AT1G49260,
AT5G54890, AT2G29820, HOL2, CPK9, LCR60, AT4G27885, HGO, AT3G14470, DRIP2, AT2G25370, SAL1, AT5G52270, AT4G26880, AT3G09120, AT3G44805, AT3G61340, AT5G59540, RLP12, CPL5, AT1G27990, WRNEXO, AT3G05280, RKD4, AT5G26300, AT1G13640,
AT3G11380, APPR6, AT4G24300, AT5G06980, EDA1, AT1G23150, RLP30, AT3G42723, AT4G19460, CHX20, AT3G49230, MYB62, AT1G53660, AT5G53610, AT1G61575, RID2, TTG1, AT1G09820, AT4G12334, PDX1.2, AT1G64300, ACR3, AT4G15765, BON2, AT1G44080,
CLE9, BLI, AT5G60310, AT2G43240, NADP-ME1, GLR1.1, AT5G09700, AT3G50674, SGT, TOP1BETA, AT5G60520, AT2G20805, AT1G20570, SPPL2, NAP1;2, AT2G44000, CHX14, AT2G13363, PDIL1-3, AT3G46668, AT1G25472, AT3G01430, DRT111, AT1G32975, AT5G01881,
AT5G10900, DREB19, AT4G28070, AT2G33180, AT4G13918, GA20OX1, CHLM, AT4G30993, EIF2 BETA, LAX1, AT2G35410, AT3G27880, ACS8, AT1G10580, AT1G21280, AT1G79620, AT3G16600, AT5G46270, AT4G30050, AT5G23340, AT2G44130, emb1027, BUB3.2, AT2G21290, LQY1,
AT5G61940, AT5G11280, FLA21, AT3G01572, AT3G12970, MYR2, AT2G21830, PP2C5, AT5G55056, AT3G61960, PAB1, PANC, AT1G11630, CHR34, MDHAR, AT1G63535, AT2G40130, AT3G28550, AT4G14720, AT5G07910, AT1G29200, MEE40, AT4G19090, AT2G39870, AT5G67550,
AT3G05130, NOI, DIS1, AT4G09012, AT1G70960, AT3G49210, AT1G57730, NAC101, PHYLLO, SR30, ABCG14, AT2G17442, AT1G21281, AT2G20790, AT2G37540, AT3G04600, URH1, MOP10, AT3G46810, AT1G75960, AT2G19080, CYCP4;3, GDCH, RALFL32, NBR1,
CNX3, ACOS5, AT4G38405, SCRL13, AT1G66490, AT2G40765, FD4, AT3G08620, AT5G19850, AT5G63010, OEP6, AT1G41920, RABG1, LEA14, UXS6, AT1G77150, AT3G59260, GEX3, TOC159, XT1, AT5G56520, AT2G30984, PYD1, AT5G38155, AT5G16453,
AT3G36659, AT4G20095, EDA24, AT3G07310, emb2742, AT1G11690, AT5G14610, AT5G55950, AT3G15960, AT1G20180, AT2G20440, AT4G16800, AGL86, AT1G80620, AT2G07020, AT2G26940, AT1G15885, AT3G24750, AT4G04730, AT5G49900, LBD22, AT3G56310, AT2G22520, ATLIG4, AT3G53690,
AT2G23110, MEF19, AT2G18480, AT1G77830, AT2G40450, U6-26, AT1G15770, LACS1, AT5G48210, AT3G01260, IAA34, CLE40, AT5G46920, AT5G38570, AT3G21781, POM1, HB25, AT4G12190, AT5G57570, CYP86C3, AT5G62780, AT5G60530, ACX5, AT3G14170, AT1G60240,
AT1G53980, AT4G14276, AT5G17730, AT5G25790, AT3G23770, CRK8, AT2G01610, AT5G62890, AT5G08315, TET14, AT1G21520, AT2G45406, HKT1, AT2G18190, AT1G22730, AT5G45690, MAP65-2, U1A, AT4G12230, CPK25, AT4G05270, AT1G08170, ATG18B, MYB14, AT1G48610,
ASML2, RKD5, AT2G28970, AT1G21500, RLP36, AT5G45180, AT4G14920, AT5G02460, GXM3, CID12, AT1G48953, ACT9, AT5G65560, CDKB2;1, AT3G08740, AT4G33820, ATPXG2, RACK1B_AT, AT1G55240, SS4, POLGAMMA2, AT2G41170, AT5G52540, AT2G02970, CLE13,
CLPC1, AT3G06280, MES19, AT2G24550, AT3G23760, MKK8, AVP1, MORF6, AT3G27230, AT1G16000, AT1G50390, FAR4, AT5G37460, AT3G05835, AT4G35025, AT1G78110, SKdZeta, AT1G77570, CCH, AT3G62422, AT5G49334, AT1G73750, LBD25, AT5G36240, AT3G19615,
RanBPM, AT1G20170, AT1G60570, MSH3, ALA2, AT1G75860, TOR, RL4, AT3G08943, AT3G21755, AT2G16245, EMB2752, LIP2, SEC, AT3G17490, AT3G28510, ELF4, AT1G03670

Family: NAC
Product: NAC domain containing protein 10
GEO sample: GSM1925599
